# thiamine-phosphate diphosphorylase activity

Organism: Candida tropicalis MYA-3404
Source: Gene Ontology annotations
Aspect: molecular function
Evidence codes: IEA electronic annotation

Catalysis of the reaction: 4-amino-2-methyl-5-diphosphomethylpyrimidine + 4-methyl-5-(2-phosphoethyl)-thiazole + H+ = diphosphate + thiamine phosphate.

Genes annotated directly (1):
- THI6 (bifunctional hydroxyethylthiazole kinase/thiamine-phosphate diphosphorylase): enables, IEA

Identifier: GO:0004789
Synonyms: thiamin-phosphate diphosphorylase activity; thiamin-phosphate pyrophosphorylase activity; thiamine-phosphate pyrophosphorylase activity
Parent terms: is a transferase activity, transferring alkyl or aryl (other than methyl) groups
